Organism: Homo sapiens
Source: Enrichr library PFOCR Pathways 2023
Set type: genes read from a pathway figure of a published paper
Resource: https://pfocr.wikipathways.org/

Genes (13):
AKR1C4, CYP8B1, ABCD3, HSD3B7, CYP27A1, SLC27A5, CYP46A1, CYP7B1, CYP39A1, AKR1C6, BAAT, HSD17B4, AMACR

Gene list: PMC6996089 F1
Study: PMC6996089
